Gene list: ctbp1
Species: Homo sapiens
Database: Harmonizome dataset GeneRIF Biological Term Annotations
Description: C-terminal binding protein 1. This gene encodes a protein that binds to the C-terminus of adenovirus E1A proteins. This phosphoprotein is a transcriptional repressor and may play a role during cellular proliferation. This protein and the product of a second closely related gene, CTBP2, can dimerize. Both proteins can also interact with a polycomb group protein complex which participates in regulation of gene expression during development. Alternative splicing of transcripts from this gene results in multiple transcript variants. [provided by RefSeq, Jul 2008] (NCBI Entrez Gene Database, 1487)
Set type: biological term
Association: gene-biological term associations from literature-supported statements describing functions of genes
Measurement: association by literature curation

Genes (30):
CAPN3, KRT18, ABCB1, APC, ESR1, CDH1, LRP5, SP1, SIMC1, IKZF1, BRCA1, BRCA2, PNN, SNAI2, BCL3, CTBP2, AKT1, CTNNB1, CTBP1, CYP17A1, MIR137, LCOR, AXIN1, HDAC1, CDKN2A,
ESR2, PKD2, VDR, TP53, EP300
